Gene list: BUB3
Species: Homo sapiens
Database: Harmonizome dataset Pathway Commons Protein-Protein Interactions
Description: BUB3 mitotic checkpoint protein. This gene encodes a protein involved in spindle checkpoint function. The encoded protein contains four WD repeat domains and has sequence similarity with the yeast BUB3 protein. Alternate transcriptional splice variants, encoding different isoforms, have been characterized. [provided by RefSeq, Jul 2008] (NCBI Entrez Gene Database, 9184)
Link: http://www.ncbi.nlm.nih.gov/gene/9184
Set type: interacting protein
Association: protein-protein associations from low-throughput or high-throughput protein-protein interaction data
Measurement: association by data aggregation

Genes (1722):
IKBIP, RCC2, NHERF2, DDX23, CDC37, DOCK7, CTNNA1, SMARCC1, ATP6V1H, SART1, NQO1, EIF2D, LMNA, CS, MBNL1, PLOD1, CDC27, IPO7, UBC, DPF2, RBM45, MSH6, DNAJC7, PEF1, EIF3A,
RCOR1, ILF3, XPO5, TWF1, PPIA, NAP1L1, SNAPC4, ARGLU1, DOCK2, ACLY, DNM1L, NUDT21, TOX4, CSNK2B, ANAPC5, IGF2BP2, TUBB6, NDUFS3, PRMT5, NDUFA2, FANCI, ATP2B3, KRT8, GULP1, GP1BB,
UBL4A, ATG4B, PCBD1, ANKRD17, HSP90AB1, ERCC6L, PKM, PKP3, INTS8, DNAJB1, ZNF207, DDOST, DDX39A, QPCT, ARID1A, DNAJA2, IMMT, RPL15, CHEK1, HUWE1, ERLIN2, LRRC8C, STIP1, RACGAP1, GFPT1,
EXOC7, STAG1, AURKA, MYO6, MFN2, PUM2, SRM, MCM2, FN1, PSME3, HBZ, GTSE1, FLNC, KANSL1, SHROOM3, FASN, SLC1A5, SMCHD1, KBTBD6, CALML5, EEF1G, CDC5L, SNRPA, ABCE1, IPO8,
EIF5B, ACTL6A, DDX6, KPNA2, NEK9, RARS1, NR2F2, OSBPL9, LRRC59, SLC25A12, CTSH, RPL6, SF3B4, ATG3, CSDE1, OSBPL10, RFC5, TNPO1, PRKCD, EXOSC10, POLR1A, WDR77, FAM91A1, USP4, SYK,
DDB1, RPL17, MRPL43, RPS24, GFAP, RPS21, LYAR, ERLIN1, HSPA4L, EPRS1, DOCK5, RSL1D1, GGH, RPL18A, DDX3X, CALR, VPS33B, WBP2, NELFCD, GALK1, MED12, LRRC1, NPM1, KRT78, CDK11A,
RPS6KA4, UBE2M, FBXO5, EIF2S1, APBB1IP, RFC3, RPL7A, WASHC5, APOBEC3B, CBR3, HNRNPF, ESYT2, UMPS, TANC2, H1-10, TUBGCP3, TUBB2A, ZWILCH, ALDH1L2, SLC25A13, POFUT2, SNRPD3, PFKL, SEPTIN9, RBM7,
CBX3, AMPD1, BRD8, CUL4B, PSMD9, RPL35, MEMO1, ANAPC2, DNAJA1, TTN, TOMM34, PARP2, TGM3, RBBP5, RAB33B, WDR18, NUP210, POLR3E, TUBB1, SYNCRIP, DCD, CNBP, RACK1, SF3A1, TLN1,
PSMA8, AURKB, GRK3, EPS15, BABAM1, HSP90AA1, SF3B3, MLH1, POLR2A, DDX42, METTL13, SRSF5, TARS1, RPS26, PFKP, PSMD7, MAP7D1, BAG4, HNRNPK, HNRNPDL, UBA52, HNRNPM, ATP5ME, MTREX, ERCC1,
RANGAP1, PPP1CA, DOCK8, DLD, HSPA1B, TMPO, USP11, MRTO4, PSMA3, TYMS, SMARCAD1, IGF2BP1, PRDX1, PCBP2, CSNK1A1, APRT, ACADM, PAXIP1, TCEAL4, RPL23, ACTBL2, CTTN, VRK1, CD2AP, ACIN1,
EIF4G1, LRPPRC, CKB, CLGN, SERPINB4, RTCB, PWP1, AIMP1, USP15, RBBP4, ATL3, TAF1, PTPN23, PCBP1, TMED10, BEND5, SKIL, VAPA, ADNP, EIF3E, VCL, MTCH1, CORO7, SRSF6, FLNB,
COPG1, GTF2B, DIAPH1, NACC1, CAPG, RBM15, CAPZB, KRT77, LAS1L, SRRM1, NIF3L1, LEMD3, GABARAPL2, HDGF, SRSF3, CDC16, HPRT1, CHCHD3, HBG2, ACTN2, RCN2, RAB39A, CTPS1, BZW1, HSPA8,
OPLAH, ZBTB7C, MYO18A, ATP5PO, RIN1, CYCS, SLC25A5, CCT4, PES1, COPB2, CARM1, HDAC2, AFDN, PSMA2, IQGAP2, HSPE1, RPL8, GNAI2, KYAT3, DHX15, GPI, EIF5A, HEATR1, NCAPH, WWP2,
PSMD6, TAOK1, LGMN, ILKAP, ZC3HC1, ACTR3, PSMD1, STOM, MAD2L1, IKBKB, MRPS14, DNAJC10, PRKCI, CPSF6, PPID, GRB2, PRKACA, TRIM21, ANKHD1, KRT75, SDHA, CANX, RBM4, EPS15L1, XRCC6,
POF1B, WAPL, KCTD12, SCAMP3, RCBTB1, RAC1, STAG2, SDHB, SRSF9, SRP68, MDH2, ITGB2, KRT76, COPB1, KRT71, SAFB, HBS1L, DNMT1, RPL3, DNAJC13, GFPT2, NME1, SMAD3, AP2S1, SET,
RPS17, DLST, EMD, DHCR24, RPL37A, MACROD1, RPS8, ALAD, GRWD1, NDUFS1, EEF1A1, HMGB2, STAT3, AFG2A, FYTTD1, CTNND1, CCNB1, MCM6, STK24, SNW1, XPOT, FBXO45, EEF1A2, LSM3, RPL26,
ILK, GSN, SNX12, PRDX4, FEN1, FHOD1, HDAC1, PIK3R2, CCAR1, MOGS, SMC3, MVP, TTC9C, ABCF1, C18orf32, SMURF2, DTYMK, NUP88, NUF2, MAP1S, APC, TUBB4B, RO60, EXOSC6, SUN2,
EXOC5, KIF5A, TCP1, CPSF3, CPAP, PJA1, RPS9, MCM3, RASSF5, LGALS7B, RAN, CSTF3, SURF4, SNRPF, EGFR, ARF4, DCAF7, PTPN11, MRPS11, XPO6, NSF, GNB1L, SERPINB2, ACSM3, CDK3,
OAT, SNRPE, ZNF24, GNA12, PAICS, GNA14, TUBA4A, BCLAF1, KRT1, PSME2, EPS8L2, NUP93, GOLGB1, KRT6C, RPS20, YBX1, TRIP13, ATP5F1B, GATAD2A, PHB1, LENG9, CPSF4, ATAD3C, ALYREF, PSMB3,
PSMD13, COASY, ABRAXAS2, HBG1, RNF32-DT, ATP1A4, ARPC3, MATR3, DUT, NIPBL, UTP18, STK3, BCL7C, TIA1, MYCBP2, SLC7A5, PARVB, CDK4, RAD21, IGF2BP3, FAR1, PELP1, VCAM1, GMDS, RCC1,
AGO2, ERH, ADK, TAF12, SCYL1, PBRM1, INPPL1, KRT27, EIF3C, PSMD5, TNRC6B, PRKAR2A, PYCR1, POGZ, NIPSNAP1, CSK, MARS1, TUFM, RAD18, SHOC2, BOLA2, IGHM, PPA1, GTF3C3, RPL32,
PPP2R1A, KNL1, MLKL, RPL11, RAP2B, TLN2, ACTR2, FKBP4, RAE1, DCAF4, NAA15, RPN1, SMARCA2, CAND1, LPCAT1, RBM34, PRDX2, S100A8, SCYL2, RBBP6, LARP1, MAP2K3, HACD3, KRT17, MYH9,
SIK3, INTS3, RASSF1, PARP4, SSB, SF3B1, RPS7, SMARCB1, ATM, ESD, RBM12B, ADAMTSL4, WDR5, LTV1, HARS1, PTBP1, AARS1, EXOC1, COPA, CFL1, COPS3, ALDOC, PPIL1, CLTCL1, TRA2A,
RPL12, PSMB10, UCHL5, ANAPC7, FBL, CAPRIN1, IGKV1-5, DDX19A, PSME1, TMOD3, TPR, PGAM5, DYNLT3, AHNAK, DNM3, CBL, VDAC2, MORF4L1, RPS6, MTA2, CYFIP2, RFC2, LMAN2, LUC7L2, LSM2,
KRT13, KLC1, CDK1, PPFIA1, RALY, MRPS22, FLG, SND1, GATAD2B, TUBB4A, DDX46, CCT7, MAP1A, HNRNPUL2, XPO1, KIF5B, RPS18, ARFGEF2, H1-4, SNRNP40, TUBB3, NOP56, SEC24C, MAD1L1, SAR1B,
CCT6A, PRP4K, PRKAG1, TRIM41, STBD1, QARS, SMARCA5, TMEM160, CNOT11, AP1B1, BLM, SLC25A24, PLOD3, EHD4, PSMD12, PSMF1, SEC23A, TUBB, PSMB9, EPN1, STMN1, RPA1, ANAPC4, SQOR, VIM,
DPYSL2, SKI, HSD17B10, ANXA1, SNRNP200, PFKM, NUP188, ARHGAP4, EZR, SCCPDH, ACTG1, GTF3C1, ENO2, UBR4, TFG, TUBA1C, ACTR1A, KPNB1, EIF4E, CYRIA, NUP153, AQR, NCOR1, GNAS, PLK1,
MTAP, TP53, ENO1, FOXK1, PSMB4, OPA1, EHMT1, SRSF7, RPL22, DOCK1, BAG6, HNRNPR, IRS4, TTK, SETX, WRNIP1, CSTB, PLAA, DNM2, BRCC3, XPO7, CCNB2, PSME4, TUBB8, MAP2K7,
YWHAB, PPM1G, MMP2, PDIA6, MRPL19, WDR11, SSR4, GSDME, MCMBP, THOC6, ANXA4, NF1, ATAD3B, PPT1, POLD1, DDX39B, UBE3C, HNRNPA1, LETM2, EXOSC2, GPC6, FARSA, TRIM28, NUP107, SRP19,
U2AF2, HAT1, ATP6V1B2, CPT1A, USP48, DBN1, SRI, EXOC2, PSMB1, KIDINS220, SART3, PARP1, EIF3B, SENP3, NRDC, PPP2R2A, ATP5F1A, PGAM2, GTF2I, KIF4A, IGHG2, API5, AP2B1, PUF60, HIP1R,
UQCRC2, HNF4A, PLS1, OXSR1, GPS2, MED4, EIF4A2, SEC61A1, XPO4, UBA7, PRDX3, HNRNPC, INTS6, EIF3I, RPL38, CAT, CHD1L, CTSA, GEMIN6, PDCD6, TBC1D2B, AMOT, KCNH2, EPPK1, HSPB1,
CIRBP, U2SURP, SRPRA, NEDD4, RPLP1, PSMB2, HSPH1, RAC2, AKAP1, COXFA4, TCERG1, STRBP, DDX47, PABPC3, CLIP1, MYO1F, C1QBP, CLINT1, BRD4, LIMS1, TUBA3C, ORC3, HEATR3, POLR2E, RPL23A,
NUP155, SNRPG, PHGDH, ALB, NBN, TARDBP, ITPK1, LDHA, ZMPSTE24, SFN, TIMM50, LCP1, EIF3D, G3BP2, TRIP12, RPS15A, RAB1A, ACTN4, IQSEC1, SF3A3, VPS33A, CCT3, RNH1, PSMA4, PSMD14,
DYNC1H1, GCN1, PSPC1, ABCD1, NDC80, CARD9, ATP4A, SRSF4, AGO1, H2AC4, FTSJ3, RAB10, CACYBP, CKAP5, CDK9, PPIH, RPLP0, KRT5, CRKL, HIP1, FZR1, SCAF8, RPS6KA1, GNB3, PDLIM7,
KHSRP, CNOT10, ITGA5, RPS6KB2, MYO1B, NTPCR, DYRK1A, YTHDC2, CPSF1, TTLL12, ACP1, ANXA2, RPA3, CUL9, OTULINL, KLF5, TOP2A, NAPA, RPS11, ANAPC11, ARHGEF1, PFN1, POLR1B, ETV6, PPM1D,
SMARCC2, VPS35, TECR, PIK3R4, RPL30, RPS6KA2, PDXK, PGK1, WDR33, SEC31A, BLVRB, NSUN5, GSTK1, SNUPN, GNAT3, CDC23, GLRX3, TSG101, HNRNPA2B1, ANXA11, EIF3H, CPSF7, MPHOSPH9, KLHL12, PCMT1,
HAUS7, MARK2, RING1, XPNPEP3, NCOR2, PPP1CC, F7, NFKB1, RPS5, SLC16A1, PSMB6, EEF1D, STON2, HNRNPH1, FUS, GANAB, RUVBL2, AFG2B, ROCK2, TNPO2, S100A9, EPB41L3, HNRNPD, PSMB5, AP2A1,
CNOT3, PRRC2C, BYSL, BZW2, SMC2, TENM3, CUL4A, PRMT1, GNAL, IRS1, POLR1C, RBMXL2, CAMK2D, SMC1A, E2F1, SFI1, SUGT1, TCEAL1, ATP1A1, MAPK1, HNRNPH3, BRD7, CLTA, MAP2K2, PRPF38B,
TAF9, SNRNP70, CLP1, GTPBP1, ELMO2, PSMC4, GABARAP, PDCD10, MAP1LC3A, RPS19, SEC23B, ARFIP1, H2BC21, VAV2, BUB1B, SREK1, GYG1, SNRPB, CSE1L, ERGIC3, UPF2, CSNK1D, ATP5F1C, GIGYF2, RPSA,
MORF4L2, SLC2A1, UBE2N, NOLC1, USP24, HIC2, UCK2, INTS1, DRG1, MAP1LC3B, THOC2, ESYT1, TAF15, SNRPB2, PFDN2, NCOA7, ATP2B4, FNIP1, SERBP1, ZNF638, USP7, PPP2R2B, GNA13, RAP1B, RPS13,
MRPS23, ADRM1, EEF1B2, ATG7, AHCY, ANP32B, USP39, CORO1C, BUB1, NSMAF, SH3BP1, PABPN1, DOCK9, RPL36, PDHA1, STAT5B, NXF1, SIPA1L1, DHX30, IST1, THRAP3, IGHG1, ZFYVE9, VPS51, NBR1,
EIF2S2, ATP2A2, CDC26, EWSR1, MAGED2, SPEN, SYMPK, UPF1, FARSB, F8, LYPLA2, DDX18, PPA2, M6PR, SRP14, NELFB, LGALS3BP, XIAP, RXRB, SAMHD1, SF1, LMNB1, APOE, HSP90AB4P, OGDH,
RPL5, ANAPC1, MAP4, ZYX, DDX19B, BABAM2, FUBP3, RNF2, EIF3F, RPL31, NIPSNAP2, CSNK2A1, PMVK, PLEC, LRWD1, CDK12, INTS12, PSTPIP2, ARL2, RFX1, EBNA1BP2, IMPDH2, ATG4A, PUM1, STXBP2,
ACOX1, YBX3, LDLRAP1, RPL13A, APEH, SFPQ, HSP90AA2P, HNRNPA3, FOXK2, EIF3L, AP3B1, GOLGA7, EIF4G2, NCAPG, KIF5C, RAD50, CAPN2, SLC25A3, GEMIN4, EDC4, RNPS1, RPL27, DDX21, ECT2, HADHB,
NUDC, HSP90B1, ERAL1, XRN2, RANBP1, HERC2, EIF2S3, SEPTIN2, SEPTIN7, PABPC4, DNM1, RIOK1, CTPS2, MTHFD1L, CPNE1, TAF5L, MED12L, HSD17B4, AIFM1, BRIX1, VARS1, HNRNPCL1, PSMA1, SSRP1, LRRC40,
RPS3A, WDR45B, PIN1, STAB1, SRP72, RAB7A, RPS14, HNRNPL, IK, DIDO1, H4C6, RAB11FIP5, VDAC1, MAP2K4, CUL1, DEPDC7, NET1, ATP2A3, UNC45A, UBA1, SEC31B, CHD7, PRR4, DMAP1, MACROH2A1,
KRT6B, HSPA4, MRE11, VTA1, KIF21A, KRT19, U2AF1, FUBP1, TNIK, TPP1, PAK4, TRUB1, RPL14, SEC24B, HK2, ACTA2, CDKN2AIP, TOP1, YARS1, TCEAL2, ATR, RPL4, PPIL4, SARS1, HBE1,
USO1, USP14, PRPF19, CPSF2, PRDX6, LMO7, EIF2B4, SMARCA4, CARD10, PSMC1, RPS10, CLASP1, KRT3, YY1, RRM1, GSTP1, DHX9, UBN1, PCNA, BID, ATAD3A, PPP2CA, CSNK2A2, COPG2, NRG1,
NSUN2, CCT2, RBM14, DDX41, MYL6, ATP2A1, ARF1, DAZAP1, BCAS2, SRSF1, CLIC1, CHD8, RNF130, MAX, COPS5, NUP37, SSUH2, KRT6A, GLO1, KCTD6, TAGLN2, PTBP3, EIF5A2, PNP, SHMT1,
ZNF326, GART, SRPX, FBXO38, NEK2, RANBP6, SLIRP, HNRNPUL1, SNX3, IVNS1ABP, MYO1E, PSMA7, LARS1, SNX2, ESPL1, ACO2, SDCBP, TRAF6, ACTG2, THAP1, YAE1, G3BP1, KRT9, EXOC4, TUBAL3,
RPL10L, SRP9, RPS3, KTN1, PICALM, PHF5A, DCTN1, DHX16, SRSF2, EIF4A1, PLS3, SPTBN1, PRPF39, SIN3A, KDM1A, SERPINB3, ELAVL1, PKN2, RBM17, EXOC3, HP1BP3, OLA1, HLTF, YEATS4, NUCLEOLIN,
PKP1, AHSA1, RPS6KA3, RPL10, YWHAE, ETF1, MED16, RUVBL1, HTATSF1, PCM1, FANCD2, TPX2, NCKAP1L, ATAD1, EIF4B, NUP214, RNPEP, POLR3D, SF3B2, HMGA1, CCT5, MAGEE2, XRCC5, YLPM1, SLC3A2,
ANXA7, BTAF1, PLIN3, TXN, PFN2, DHCR7, DGKA, OTUD1, ACTB, SEH1L, SNRPA1, RPS23, CAPZA1, JUP, IPO9, CUL3, PDHB, KPNA1, ALDH9A1, KRT24, KRT14, NCAPD2, PSMB7, ATXN2L, COLGALT1,
DYNC1LI1, PRPF8, RPL21, MBD3, YTHDF2, UBAP2L, DNAJC9, COPS6, RAB15, KIF11, PHB2, RRP1, SCFD2, RAVER1, PSMA5, MAPRE1, PI4KA, LPCAT2, CYFIP1, PSMC3, PSMC2, ALDH2, CKAP4, ATP5MG, PSMD11,
DOK1, EEF2, KIF3A, HSPA5, TF, PSMC6, NACA, KRT2, SFXN3, IQCB1, FLCN, TUBG1, USP19, PCID2, SERPINB13, WDR48, EXOSC9, ANAPC16, PRKDC, HADHA, PPP2CB, MAP1B, HBA2, RAB35, FAF2,
PTK2B, TUBGCP4, NONO, SCAP, DYNC1I2, H3-4, SERPINB8, RBM15B, NCOA5, QKI, MELK, SF3A2, TUBGCP2, SUMO1, VTN, UBE2NL, CCNT1, FLNA, RBBP7, PRKACB, AGPAT5, PSMD3, KIFBP, MCCC2, ARCN1,
PTBP2, NEK1, IPO5, PIP, FYCO1, MACF1, RPS28, CAP1, MAP7, AGL, DLAT, THRA, HNRNPH2, FLG2, ALDH18A1, ATP2B1, OGDHL, FIP1L1, NCSTN, PSMD2, H1-2, NAA38, TBC1D15, NAT10, PELO,
ATRX, SNRPC, MOV10, SHC1, AKAP8, EPB41L5, MTHFD1, CSTA, GTF3C5, KIF27, NUP98, RPL19, ACAT1, ALDH3A2, HSPA1L, DENND3, ERBIN, PNN, S100A16, ANAPC13, IDH2, GTF3C2, VASP, TRAP1, RPS25,
FDFT1, CHI3L1, DSP, PAFAH1B3, HELLS, SAFB2, KRT82, TNFAIP2, RBM39, PAK1, KTI12, LGALS1, SRP54, RBM10, GRK2, EIF3K, NFIC, ANAPC10, PRCC, ORC2, WBP4, RPA2, GNAO1, CAPN1, UBE2Q1,
RANBP2, FSCN1, MSH2, FLOT1, SUPV3L1, GABARAPL1, KHDRBS1, PABPC1, ILF2, GTF3C4, SMN2, NFKB2, HSPA12A, PSMD8, ANK2, SMAD4, RBMX, KIAA0930, LRCH1, RIF1, ZCCHC8, NR2F6, SMC4, MPP2, SRRM2,
PPP2R1B, MTA3, FAF1, RBM22, RPTN, HSPA7, ITGA4, CNOT1, PPP1CB, CHERP, MCM7, GSPT1, VAMP8, DHX8, CCDC6, EIF3G, SSBP1, ECH1, MCM4, SUPT16H, NIBAN2, S100A11, BCKDHA, SNRPD1, SCML2,
BRD2, UBL5, ACTC1, IQGAP1, TIAL1, PSMD4, SACK1G, PSMD10, MCM5, SSX2IP, TUBA3E, GNAI3, CHMP2A, KEAP1, CNOT12, UBE2S, RPL24, CLTC, PRPH, GMPS, RFC4, DDX1, TFAM, SRSF10, FERMT3,
HNRNPU, RPLP2, SNRPD2, MAT2A, HIRA, ARF5, DCTN2, CCT8, NKAP, ELP1, ARHGEF7, RPL13, SUMO2, RPS16, RPS2, AP2M1, SQSTM1, ENAH, IARS1, WDR36, HSP90AA4P, STK4, TRRAP, ACOT8, ATXN10,
YWHAZ, KRT16, VPS36, GYS1, VCP, PCNT, CHD3, SERPINH1, ABCF3, MYO15B, ANLN, CYP2C8, BAZ1A, EHD1, NR2C2, SPRYD3, DIAPH3, SMARCE1, GTPBP4, SEC24A, LYPLA1, ELF2, TBL1XR1, CAPNS1, DAP3,
KMT2D, ACTN3, ALDOA, HNRNPAB, RPS27, PSMA6, LRRC47, PRPF40A, PLRG1, DYNC1LI2, ITSN2, CYP4Z2P, RPL7, HSPA9, DARS1, PRPF6, CPNE3, IKBKG, ATP1A3, KRT4, COPE, HNRNPA0, LANCL1, SEC63, IDH1,
GAPDH, CIZ1, AFG3L2, DSG1, UBA5, MDN1, RFX5, RPL18, IGF2R, ALDH1B1, EFTUD2, RNF17, PCF11, SPTAN1, CARS1, AKR7A2, FERMT1, SMAD2, CDC73, C1orf116, DGAT2L7P, EIF4A3, XRCC4, RBM3, HSPA6,
PARVA, HSPD1, EIF4G3, SRRT, AK2, EEFSEC, SMARCD1, HDLBP, NEDD8, ITGB4, USP10, H2BC13, UBE2L3, FKBP8, ATP2B2, ARAP1, RDX, DSC2, MIF, NOMO1, KRT10, KARS1, ACTN1, NRF1, YES1,
THOC1, POLE, AGO3, PDIA3, SCRIB, GARS1, EIF4H, MYBBP1A, INTS13, PTGES3, CWC15, EPDR1, HSP90AB2P, KIF2C, CYRIB, PTPN6, TGM1, AIMP2, RPL10A, TRMT1L, PDCD6IP, S100A7, PURA, DDX20, ATP6V1A,
SRSF11, DDX17, NIBAN1, CHD4, TEX10, NUDT1, SLC25A6, PSMC5, CAD, CTSD, LONP1, RPS4X, CDC20, DDX5, WIZ, DECR1, CHMP4B, ARHGEF2, PRPF3, ATP1A2, PSMB8, CHTOP
